Organism: Homo sapiens
Source: ChEA3 tissue library, brain
Content: genes co-expressed with the factor in samples of this tissue

Co-expressed genes (300):
RP11-434D2.11 CMB9-14B22.1 RP11-794P6.2 SLAMF9 XRCC6 RP11-126O22.4 AC084121.17 RP4-592A1.4 OR4E2 GU182353.1 RP11-115A15.4 CRIP1P4 CTD-2552B11.3 NOX3 MTCO1P7 PGAM1P13 TACR3 LYPD2 SPMAP2 SIAH1P1 RP11-219H23.2 RP5-1099C19.2 PDCL3P6 RP4-814D15.1 PLS1
OR2V2 CLEC1B SPDYE8 ZNF57 AL031664.1 TRIM51DP INTS14 RPL7 MTCYBP15 KRT76 SACK1E RP11-126O22.10 PPIAP27 RP11-55J15.2 SEC31A TRIM26BP SPDYE9 RFX7 TBL1XR1 CTTNBP2NL KYNUP1 SPDYE11 OTX1 RARS1 ANKRD10
DDX3X GPLD1 AGO4 RP11-368M16.6 UBTFL1 CTBP2P6 U40455.1 CNKSR1 AC013404.1 ACSM5P1 ARFGEF2 CCDC172 POGZ RP11-475E11.2 DAZ1 RAB30 DPYSL2 FOXI2 SYT6 GPR84 PTPRG LIPT1P1 DCAF5 AC008810.1 AL135745.1
SRGAP2C BOLA2P2 CSNK1A1 LRP8 EIF4G2 ATP6V1G1P2 DRD5P1 ZNF350 RDH16 TIGD1 RP11-438J1.1 RP11-293A21.2 SLC35F1 DUOX2 RP11-749H20.3 ALPK1 AGO1 LRRC72 DUX4L27 RP4-609E1.2 TP53INP1 ADRB3 PGAP1 TEP1 USP3
GS1-124K5.2 MMRN2 AC066615.1 LY6G6F PNPLA5 DNAJC19P6 B3GALNT1P1 DLG5 FCF1P6 ORC1 ETNK1 GUCY2C KCNE1 RP11-18B3.3 ZNF605 INSR BNIP3L RP11-544A12.5 AC109631.1 NBPF8 INTS6P1 C6orf62 VDAC3 IBTK RP11-109N23.5
UPK3BP1 RP11-395C17.1 CTNND1 CTTN HEATR5A AKR1B15 PTPN7 POFUT3 MAP1B PIWIL3 AC004824.1 AC004824.2 BRAFP1 RP11-157L3.11 PNPO RP11-9J18.1 ZNF559 SPDYE15 H3-3B TAS2R30 DDX5 POTEH RP11-484L7.2 CYCSP28 GNAI3
TNKS2 NLGN1 DCAF13P1 ANKRD17 COL11A1 MTAP CUL7 RP1-196A12.1 RAB11A PGM3 MIR9-1HG HTR3B ZNF433 AHCTF1 RP11-556O9.3 HAUS5 TUBA5P SRSF6 RP11-460G11.2 NFIA LDHAL6CP CLDN12 TMBIM6 GAPT SULT1E1
BZW1 SLC4A11 CR2 HDAC9 FARSA CTD-2555K7.1 DAW1 NPR2 PDGFC LBR FAM117B CAPS2 GNE BROX METTL3 RP11-572P18.1 MAP3K1 PTBP2 ANKRD20A19P RP11-402D21.3 ZNF487 TECRL SOX9 GTF2IP7 THOC1
PAPOLA DUTP4 PLEKHS1 RP6-24A23.6 OR10AE1P CCNC PUM2 VEZT TCF4 CYSLTR2 NUDT16 STARD7 AC009120.3 SEMA6A MOCOS CS PCMTD2 AC002429.5 CTBP2P3 SHC4 CCNT1 MAGI3 HNRNPA1P71 RP11-169L17.3 RP11-526A4.1
REV3L ENAH IK RP11-741G21.1 SIRPB1 TRIB2 RP11-203I2.2 STON2 AC024560.3 EFHC1 HTRA4 EMX2 EFCAB3 ADNP FASTKD4 TP53BP1 MYOM3 SLC38A2 RP11-420K10.1 KLHL28 FOXG1 NLRP11 SLC22A25 LHX2 SDCBP
RNF217 ZNF286A CEP170 ZNF460 CCDC88A FRYL C1orf105 HTN3 CCNT2 COPB1 ZNF417 SSBP2 TMEM167B DDX47 SLC30A4 ERGIC2 KCNE4 OCLN MIER1 EXD2 RP11-113D6.10 GPATCH2 RP1-76C18.1 RP11-608O8.2 UBE4A
AK3P3 RIMKLB WDR26 PHIP MYORG QRSL1P1 BFSP1 DRC3 RNF182 MSH2 RPS6P7 LDC1P SETBP1 SEPTIN7 ZNF532 ADAM17 KDM2B LDHC DENND4C COX6B1P3 ARID2 RP4-633I8.3 BAG4 MTHFR NANOGP5

Transcription factor: ZNF317 (zinc finger protein 317)
